Organism: Homo sapiens
Source: DoRothEA, low-confidence levels D and E
Confidence scale: A (highest, curated) to E (lowest, predicted from motifs or co-expression)

Confidence E, negative mode of regulation (469):
SEC23A, PKHD1, GAS2L3, SLC35C1, TMED5, HSPB3, CAV2, HOOK1, SERINC1, GUCY2D, SRBD1, HYCC1, C4orf17, CRIPTO, EXOC5, CGA, TACC2, CMTM4, ALKBH5, C6orf141, TRAM2, TMEM232, CHD2, IRAG1, USP53,
OR5B17, HACE1, OR8S1, JHY, DNAJB14, DMD, OR5L1, KIAA0753, SUPT16H, PTPRR, L3MBTL3, MRGPRX1, ZFR2, BRWD3, MOBP, FAM169A, OPA3, NXT2, SLC15A5, SMPD2, TRIM51, IFNA7, MMP1, HAGH, CMTM5,
MPZ, CXADR, RALGAPB, ZNF655, BCAS1, CAPN7, LILRB1, CHMP7, GLYATL2, COL14A1, WT1, MAP3K7, AZI2, LANCL3, PCDH18, DRC5, CECR2, CRLS1, TPX2, OR5H1, PBLD, TNRC6C, MGST1, TMX4, PRX,
VPS33B, RBL2, FAM135A, PCP2, CD4, EPS8, SPTLC2, APAF1, NCF1, DLC1, HAPLN1, HDAC5, KRTAP15-1, PMP2, MEMO1, SMG1, ANK3, PTPRG, LUC7L2, TGM5, GCOM1, KLHL9, NLRP13, FGR, OPALIN,
SCD5, FKBP1B, PSMG4, OR4K1, CEP192, BTBD3, PKM, APBB1IP, SPATA13, CNTN2, ZC3H12C, H4C16, LPCAT2, MAST4, MTTP, KLHL29, FA2H, MC2R, URGCP, CIAPIN1, UROS, SFRP5, SHLD1, GFRAL, ZNF608,
PRL, MRPS28, TMPRSS3, SEL1L3, TUBB4A, RTN1, CSRP3, ATOSA, OR8U1, BTN3A2, EMC1, ODAPH, PDZRN4, NRXN1, SORCS3, SEC23B, ZNF622, ZFAND5, TIRAP, EEF2, VPS13D, TAC1, ANAPC1, SLC35A1, CPQ,
OR10A6, CFAP44, CACNB2, ACOT9, SMARCA4, PCDH11X, TMEM263, CALCOCO1, SNX3, DICER1, LRRN3, DHRS7, LUZP2, KRTAP1-3, ENHO, EBPL, ST7, MT3, TTYH1, GPR37L1, SPEF2, GRAMD2B, CSGALNACT1, TGOLN2, C11orf65,
MLXIP, GRAP2, PPP1R9A, DUS4L, ANKRD36, PIK3C2G, ARMCX6, SCAP, DNAAF11, SOX2, TUT7, POLA2, RAP1B, ACKR4, DNAJC1, ALG8, KPNA1, H4C2, POU3F2, KIF1A, TMEM202, PPEF1, WFDC2, HOXC12, STARD13,
PPP1R1B, GPR137, PCLO, SERPINA6, ABCA13, C1QTNF9, FOXG1, ELMOD1, IL38, LMTK1, MAG, MAEA, CAPN9, GADL1, CFAP298, RPS6KA6, MLLT10, DDI2, CAPZA2, TAGLN3, LRRTM3, THTPA, TUBA1C, TTC39B, EIF3E,
GPR150, TUB, GNPNAT1, HSD17B11, NEDD8, CNTN5, FAM217A, TP53AIP1, ABI1, AK3, STX7, PNN, TXLNB, COL18A1, VWA3B, OSCAR, ANKRD17, TXNL4B, ALG13, KDM1B, GDF9, ACAD11, APEX2, CDK2AP1, ING1,
STK40, KIF18B, NTSR2, SERPINA5, NBEA, ALX3, TBCK, DEFB103B, SSR1, SLCO1B3, NUMB, OC90, TRAPPC13, CELF1, BST2, SEMA3D, PELP1, LRIG3, MRGPRD, ATM, SULT1A1, PTGS1, NKAIN4, MYO1H, GTF2B,
RASGRF1, SYT10, ABCA9, TMOD3, FRMD3, KRAS, ACP2, KIF20B, LCA5L, ZRANB1, UBA3, MON2, PAM, PDE4D, COG3, MOG, DNAH3, ZAR1L, ITGAM, PDE4B, MYOF, APTX, MCM3AP, FOXD3, EFCAB6,
KPNA2, MACROD2, KLK6, ANKS4B, ZNF57, SOX21, LBX1, MAGEB1, YAP1, CACNA1D, SMIM5, SLC35B4, HLCS, SLC5A12, REDIC1, RNF125, NEXN, SLC26A5, NPVF, UGP2, TRAPPC6B, GPX8, DLG2, ZNF280D, COX7B2,
TIPE3, PTCD3, ZNF331, VIM, USP47, PLXDC2, AARD, PKIB, OR56A1, MTOR, PRTG, CRYM, C1GALT1, PRR4, TMEM26, ALMS1, PLXNC1, IFNAR1, MMD2, MAP1LC3A, MDGA2, ZNF365, ARMC3, LCP1, CACNG7,
TEX10, PPP1R3A, SLC6A4, CLSTN3, MARCHF9, KIAA0319, MS4A1, DST, RNF149, ETFBKMT, MBP, NATD1, DGCR8, MYLK, KCNJ10, MOAP1, NPEPPS, RSF1, EIF3F, TTC36, SNRNP40, PPFIBP2, AIFM1, NEDD1, PHTF1,
HRH1, NLGN2, SLC12A6, GCGR, PRR5, HNRNPR, DAB1, SPRY1, POU3F1, OR5H15, SHKBP1, MPV17L, PCCB, KRTAP6-3, FAM216B, TAS2R9, MAL, TAS2R14, LRIF1, CCDC27, ABT1, MUC5AC, DENND1A, RTN4IP1, KCNJ8,
CFAP300, RXFP3, FSCN1, SERPINB4, RC3H2, NCAN, SV2C, MYF6, KIF2A, CNR1, LARP7, B3GNT4, RLN2, ATP6V0D1, ALG6, GCNT2, UBE2D3, DLAT, KCNK12, UBA6, EIF3H, LRRC74A, STAM, NCMAP, CDS1,
GABRG1, MTHFD2L, ALKAL2, AK5, DIAPH3, ARHGAP25, HERC5, ESCO2, CSTF2T, PRMT8, TES, CDK8, FBRS, SBF2, SMIM20, HIKESHI, OR2W1, MID1, PIGB, BCAR3, SYTL5, LAMA3, PLP1, ADAM10, MTMR4,
RDH13, KRABD1, ARRDC3, CD226, GALNT14, DHH, NFAT5, HNF1B, LAMA1, SERPINB9, ZFP1, GFAP, SCUBE1, RLN1, PLEKHA5, IRX4, ELP4, HCN1, HRH3

Transcription factor: NKX6-2 (NK6 homeobox 2)
